Organism: Homo sapiens
Source: Harmonizome dataset MotifMap Predicted Transcription Factor Targets (part 1 of 4)
Set type: transcription factor
Association: target gene-transcription factor associations predicted using known transcription factor binding site motifs
Measurement: association by computational motif search

Genes (10915):
A2M, A2ML1, A3GALT2, A4GALT, AA06, AAAS, AACS, AADACL4, AAGAB, AAK1, AAMDC, AAMP, AAR2, AARD, AARS1, AARS2, AASDHPPT, ABAT, ABCA1, ABCA13, ABCA15P, ABCA2, ABCA3, ABCA4, ABCA5,
ABCA7, ABCA8, ABCB10, ABCB6, ABCB8, ABCB9, ABCC1, ABCC10, ABCC11, ABCC12, ABCC13, ABCC3, ABCC5, ABCC5-AS1, ABCC6, ABCC9, ABCD1, ABCD3, ABCD4, ABCF2, ABCF3, ABCG1, ABCG4, ABCG8, ABHD1,
ABHD11, ABHD12, ABHD12B, ABHD13, ABHD14A, ABHD14A-ACY1, ABHD14B, ABHD16A, ABHD17A, ABHD17C, ABHD2, ABHD3, ABHD4, ABHD6, ABHD8, ABI1, ABI2, ABI3, ABITRAM, ABLIM1, ABLIM2, ABLIM3, ABR, ABTB1, ABTB2,
ABTB3, ACAA1, ACACA, ACACB, ACAD10, ACAD8, ACAD9, ACADM, ACADVL, ACAN, ACAP1, ACAP2, ACAP3, ACAT2, ACBD4, ACBD6, ACCS, ACCSL, ACD, ACE, ACER2, ACER3, ACIN1, ACMSD, ACO1,
ACO2, ACOD1, ACOT1, ACOT11, ACOT13, ACOT4, ACOT8, ACOT9, ACOXL, ACP1, ACP2, ACP3, ACP4, ACP5, ACP6, ACP7, ACR, ACRBP, ACSBG1, ACSF2, ACSF3, ACSL1, ACSL3, ACSL4, ACSL5,
ACSL6, ACSM2A, ACSM2B, ACSM3, ACSM5, ACSS2, ACTA1, ACTA2, ACTB, ACTG1, ACTG2, ACTL10, ACTL6A, ACTL6B, ACTL7A, ACTL9, ACTMAP, ACTN1, ACTN1-DT, ACTN2, ACTN4, ACTR1A, ACTR1B, ACTR2, ACTR3,
ACTR3B, ACTRT2, ACVR1B, ACVRL1, ACY1, ACYP2, ADA2, ADAM11, ADAM12, ADAM15, ADAM17, ADAM18, ADAM19, ADAM20P1, ADAM23, ADAM28, ADAM29, ADAM30, ADAM33, ADAM3A, ADAM5, ADAMTS12, ADAMTS13, ADAMTS14, ADAMTS15,
ADAMTS17, ADAMTS18, ADAMTS2, ADAMTS20, ADAMTS4, ADAMTS7, ADAMTS9, ADAMTSL1, ADAMTSL3, ADAMTSL4, ADAP2, ADAR, ADARB1, ADARB2-AS1, ADCK1, ADCY1, ADCY10, ADCY10P1, ADCY2, ADCY4, ADCY5, ADCY6, ADCY7, ADCYAP1, ADCYAP1R1,
ADD1, ADD2, ADD3, ADGB, ADGRA2, ADGRA3, ADGRB1, ADGRB2, ADGRB3, ADGRD1, ADGRD2, ADGRE1, ADGRE2, ADGRE3, ADGRE5, ADGRF1, ADGRF3, ADGRF4, ADGRF5, ADGRG1, ADGRG3, ADGRG4, ADGRG5, ADGRG7, ADGRL2,
ADGRL4, ADGRV1, ADH1A, ADH1B, ADH4, ADH5, ADH6, ADH7, ADHFE1, ADIG, ADIPOQ, ADIPOQ-AS1, ADIPOR1, ADIRF, ADK, ADM, ADNP, ADORA1, ADORA2A, ADORA2A-AS1, ADORA2B, ADORA3, ADPGK, ADPRH, ADPRM,
ADPRS, ADRA1A, ADRA1D, ADRA2A, ADRA2B, ADRB1, ADRM1, ADSS1, ADTRP, AEBP1, AFAP1L1, AFAP1L2, AFDN, AFDN-DT, AFF1, AFF2, AFF3, AFF4, AFG2B, AFG3L1P, AFMID, AGA, AGAP1, AGAP3, AGBL1,
AGBL1-AS1, AGBL3, AGBL4, AGER, AGGF1, AGMAT, AGO1, AGO2, AGO3, AGPAT2, AGPAT3, AGPAT4, AGPAT5, AGPS, AGR3, AGRP, AGT, AGTR1, AGTR2, AGTRAP, AGXT, AGXT2, AHCTF1, AHCY, AHCYL1,
AHCYL2, AHDC1, AHI1, AHNAK, AHNAK2, AHRR, AHSA1, AHSG, AHSP, AIF1, AIF1L, AIFM1, AIFM3, AIG1, AIMP1, AIP, AIPL1, AIRE, AIRIM, AIRN, AJM1, AJUBA, AK3, AK5, AK8,
AK9, AKAP1, AKAP10, AKAP11, AKAP12, AKAP13, AKAP14, AKAP19, AKAP7, AKAP9, AKIRIN1, AKNA, AKNAD1, AKR1B1, AKR1D1, AKR7A2, AKT1S1, AKT2, AKT3, ALCAM, ALDH16A1, ALDH18A1, ALDH1A3, ALDH1B1, ALDH1L1,
ALDH1L1-AS2, ALDH3A1, ALDH3A2, ALDH3B1, ALDH3B2, ALDH8A1, ALDOA, ALDOC, ALG1, ALG10, ALG11, ALG14, ALG2, ALG3, ALG6, ALG8, ALG9, ALKAL1, ALKAL2, ALKBH3, ALLC, ALMS1P1, ALOX12, ALOX12P2, ALOX15B,
ALOX5AP, ALOXE3, ALPG, ALPI, ALPK1, ALPK3, ALPL, ALS2, ALX1, ALX3, ALX4, AMBP, AMBRA1, AMD1, AMDHD1, AMELX, AMER2, AMER3, AMFR, AMIGO1, AMIGO2, AMMECR1, AMMECR1L, AMN, AMOT,
AMPD1, AMPD2, AMPD3, AMPH, AMT, AMY2B, AMZ1, AMZ2, ANAPC1, ANAPC10, ANAPC13, ANAPC15, ANAPC2, ANAPC4, ANAPC5, ANAPC7, ANG, ANGEL1, ANGPT2, ANGPT4, ANGPTL2, ANGPTL4, ANGPTL6, ANGPTL7, ANGPTL8,
ANHX, ANK1, ANK2, ANK3, ANKAR, ANKDD1A, ANKFY1, ANKHD1, ANKHD1-EIF4EBP3, ANKIB1, ANKK1, ANKLE2, ANKMY2, ANKRD13A, ANKRD13B, ANKRD13D, ANKRD16, ANKRD2, ANKRD20A19P, ANKRD20A5P, ANKRD23, ANKRD24, ANKRD28, ANKRD33, ANKRD34A,
ANKRD35, ANKRD36BP1, ANKRD36C, ANKRD37, ANKRD40CL, ANKRD42, ANKRD44, ANKRD46, ANKRD52, ANKRD54, ANKRD55, ANKRD6, ANKRD63, ANKRD7, ANKRD9, ANKS1A, ANKS3, ANKS6, ANKUB1, ANKZF1, ANLN, ANO1, ANO10, ANO2, ANO3,
ANO4, ANO5, ANO7, ANO8, ANO9, ANP32A, ANP32CP, ANP32E, ANPEP, ANXA1, ANXA11, ANXA13, ANXA2, ANXA6, ANXA7, ANXA8, ANXA9, AOAH-IT1, AOC2, AOC3, AOPEP, AOX1, AOX2P, AP1B1, AP1G1,
AP1G2, AP1S1, AP1S2, AP1S3, AP2A1, AP2A2, AP2B1, AP2M1, AP3B2, AP3M2, AP3S1, AP3S2, AP4B1, AP4B1-AS1, AP4E1, AP4S1, AP5B1, AP5S1, AP5Z1, APAF1, APBA2, APBA3, APBB2, APBB3, APC,
APC2, APCDD1, APCDD1L, APCDD1L-DT, APCS, APEH, APEX1, APH1A, APLP2, APOA1, APOA2, APOBEC2, APOBEC3B, APOBEC3D, APOBR, APOC1, APOC3, APOE, APOL3, APOLD1, APP, APPL1, APRG1, APRT, AQP1,
AQP2, AQP3, AQP5, AQP6, AQP7, AQP9, AR, ARAP1, ARAP3, ARB2A, ARC, AREG, AREL1, ARF1, ARF3, ARFGAP1, ARFGAP2, ARFGEF2, ARFGEF3, ARFIP1, ARFIP2, ARG1, ARHGAP1, ARHGAP10, ARHGAP11A,
ARHGAP11B, ARHGAP15, ARHGAP17, ARHGAP19, ARHGAP19-SLIT1, ARHGAP21, ARHGAP22, ARHGAP23, ARHGAP24, ARHGAP25, ARHGAP26, ARHGAP26-AS1, ARHGAP27, ARHGAP27P1, ARHGAP28, ARHGAP31, ARHGAP32, ARHGAP33, ARHGAP36, ARHGAP39, ARHGAP4, ARHGAP40, ARHGAP42, ARHGAP44, ARHGAP45,
ARHGAP5-AS1, ARHGAP6, ARHGAP8, ARHGAP9, ARHGEF1, ARHGEF10, ARHGEF10L, ARHGEF11, ARHGEF12, ARHGEF16, ARHGEF18, ARHGEF19, ARHGEF2, ARHGEF28, ARHGEF3, ARHGEF33, ARHGEF39, ARHGEF4, ARHGEF40, ARHGEF5, ARHGEF7, ARID1A, ARID1B, ARID3A, ARID3B,
ARID3C, ARID4A, ARID5A, ARIH1, ARIH2, ARL14EP, ARL16, ARL17A, ARL2-SNX15, ARL5C, ARL6, ARL6IP4, ARL6IP5, ARL6IP6, ARL8A, ARL8B, ARL9, ARMC1, ARMC10, ARMC2, ARMC3, ARMC5, ARMC7, ARMC8, ARMC9,
ARMCX1, ARMCX4, ARMCX6, ARMH1, ARMH3, ARNT, ARNT2, ARPC1A, ARPC3, ARPC4, ARPC5L, ARPIN-AP3S2, ARPP19, ARPP21, ARR3, ARRB1, ARRB2, ARRDC1, ARRDC2, ARRDC4, ARSG, ARSJ, ART1, ART3, ART4,
ARTN, ARV1, ARVCF, ARX, AS3MT, ASAH1, ASAP1-IT1, ASAP2, ASAP3, ASB10, ASB12, ASB15, ASB17, ASB18, ASB3, ASB6, ASB7, ASB9, ASB9P1, ASCC1, ASCC2, ASCC3, ASCL1, ASCL5, ASF1A,
ASF1B, ASGR2, ASH1L, ASH1L-AS1, ASH2L, ASIC1, ASIC2, ASIC3, ASIC4, ASIP, ASL, ASPA, ASPDH, ASPH, ASPHD1, ASPNAT, ASPRV1, ASPSCR1, ASRGL1, ASTL, ASTN1, ASTN2, ASXL1, ASXL3, ATAD1,
ATAD2, ATAT1, ATCAY, ATE1, ATF3, ATF5, ATF6, ATF6B, ATF7, ATG10, ATG13, ATG2A, ATG2B, ATG3, ATG4B, ATG4C, ATG7, ATG9B, ATIC, ATL1, ATL2, ATM, ATMIN, ATN1, ATOH7,
ATOH8, ATOSA, ATOSB, ATOX1, ATP10A, ATP10B, ATP10D, ATP11A, ATP11B, ATP13A1, ATP13A2, ATP13A3, ATP13A3-DT, ATP13A4, ATP1A1, ATP1A2, ATP1A4, ATP1B1, ATP1B4, ATP2A1, ATP2A2, ATP2A3, ATP2B1, ATP2B2, ATP2B3,
ATP2B4, ATP2C2, ATP4A, ATP4B, ATP5F1B, ATP5F1C, ATP5F1E, ATP5MC1, ATP5MC2, ATP5ME, ATP5MF, ATP5MG, ATP5MJ, ATP5PB, ATP5PO, ATP6V0A1, ATP6V0B, ATP6V0C, ATP6V0CP3, ATP6V0E1, ATP6V0E2, ATP6V1B1, ATP6V1C1, ATP6V1C2, ATP6V1E2,
ATP6V1G1, ATP6V1G3, ATP6V1H, ATP7B, ATP8A1, ATP8A2, ATP8B2, ATP8B3, ATP8B4, ATP9A, ATP9B, ATPAF2, ATR, ATRAID, ATRIP, ATRX, ATXN1, ATXN2, ATXN7, ATXN7L1, ATXN7L2, ATXN8OS, AUNIP, AURKAIP1, AURKC,
AUTS2, AVEN, AVIL, AVL9, AVP, AVPI1, AVPR1B, AVPR2, AWAT1, AXDND1, AXIN1, AXIN2, AXL, AZGP1, AZI2, B3GALNT1, B3GALT1, B3GALT4, B3GALT5, B3GALT5-AS1, B3GAT1, B3GAT1-DT, B3GNT1, B3GNT2, B3GNT3,
B3GNT5, B3GNT7, B4GALNT1, B4GALNT3, B4GALNT4, B4GALT2, B4GALT3, B4GALT4, B4GALT7, B9D1, BAALC, BACE1, BACE1-AS, BACH1, BACH2, BAG2, BAG3, BAG4, BAG6, BAHCC1, BAHD1, BAIAP2, BAIAP2-DT, BAIAP2L2, BAIAP3,
BAK1, BAMBI, BANF1, BANF2, BANK1, BAP1, BARD1, BARHL1, BARHL2, BARX1, BARX2, BASP1-AS1, BATF, BATF3, BAX, BAZ1B, BAZ2B, BBLN, BBOF1, BBS1, BBS12, BBS2, BBS4, BBS9, BBX,
BCAM, BCAP29, BCAP31, BCAR1, BCAR3, BCAS3, BCAS4, BCAT2, BCDIN3D-AS1, BCKDHA, BCKDHB, BCL11A, BCL11B, BCL2A1, BCL2L1, BCL2L12, BCL2L13, BCL2L14, BCL2L2, BCL2L2-PABPN1, BCL6, BCL6B, BCL7C, BCL9, BCOR,
BCORL1, BCR, BCRP3, BDKRB1, BDKRB2, BEGAIN, BEND2, BEND3, BEND4, BEND5, BEND6, BEND7, BEST3, BEX2, BEX5, BFAR, BGLAP, BGN, BHLHA9, BHLHE22, BHLHE23, BHLHE40, BICC1, BICD1, BICDL1,
BICDL2, BICRAL, BID, BIN1, BIN3, BIRC3, BIRC6, BIRC7, BIVM, BLCAP, BLK, BLM, BLOC1S3, BLOC1S5-TXNDC5, BLTP1, BLTP2, BMAL1, BMAL2, BMERB1, BMF, BMP1, BMP10, BMP2, BMP3, BMP4,
BMP5, BMP6, BMP7, BMP8A, BMP8B, BMPER, BMPR1A, BMPR1B, BMX, BNC2, BNIP1, BNIP2, BNIP3L, BNIPL, BOC, BOD1, BOD1L1, BOLA1, BOLA2, BOLA3-DT, BOLL, BOP1, BORA, BORCS6, BPIFA1,
BPIFA2, BPIFA3, BPIFA4P, BPIFB1, BPIFB3, BPIFB6, BPNT1, BRAT1, BRCA1, BRD3, BRD4, BRD7, BRD8, BRD9, BRF1, BRI3, BRI3BP, BRICD5, BRIP1, BRIX1, BRK1, BRME1, BRMS1, BROX, BRPF1,
BRPF3, BRS3, BRSK1, BRSK2, BRWD1, BRWD1-AS1, BSCL2, BSN, BSN-DT, BSND, BST2, BSX, BTBD16, BTBD19, BTBD3, BTBD7, BTBD8, BTC, BTD, BTF3L4, BTG2, BTG4, BTNL2, BTRC, BUB1,
BUB1B, BUD13, BUD31, BZW2, C10orf105, C10orf120, C10orf53, C10orf55, C10orf62, C10orf71, C10orf90, C10orf95, C11orf16, C11orf42, C11orf58, C11orf86, C11orf87, C11orf91, C12orf42, C12orf56, C12orf57, C12orf71, C12orf75, C12orf76, C13orf42,
C14orf119, C14orf132, C14orf180, C15orf32, C15orf40, C15orf61, C15orf62, C16orf78, C16orf89, C16orf90, C17orf100, C17orf107, C17orf58, C17orf78, C18orf54, C19orf38, C19orf47, C19orf73, C19orf81, C1GALT1, C1orf105, C1orf116, C1orf122, C1orf146, C1orf162,
C1orf167, C1orf174, C1orf198, C1orf21, C1orf210, C1orf220, C1orf226, C1orf74, C1orf87, C1orf94, C1QB, C1QBP, C1QC, C1QL1, C1QL3, C1QL4, C1QTNF1, C1QTNF1-AS1, C1QTNF9, C1R, C1RL, C2, C20orf141, C20orf144, C20orf173,
C20orf202, C20orf96, C22orf31, C22orf46P, C2CD2, C2CD2L, C2CD3, C2CD4A, C2CD4B, C2CD4D, C2orf15, C2orf66, C2orf68, C2orf76, C2orf81, C3, C3AR1, C3orf18, C3orf22, C3orf70, C4A, C4BPA, C4B_2, C4orf33, C4orf51,
C5AR2, C5orf15, C5orf22, C5orf24, C5orf34, C5orf46, C5orf47, C5orf58, C5orf63, C6orf118, C6orf132, C6orf141, C6orf15, C6orf47, C6orf52, C6orf89, C7orf25, C7orf33, C7orf57, C8G, C8orf33, C8orf34, C8orf44, C8orf48, C8orf58,
C8orf74, C9orf152, C9orf163, C9orf50, C9orf57, C9orf85, CA1, CA10, CA11, CA12, CA13, CA14, CA3, CA4, CA5B, CA5BP1, CA6, CA7, CA9, CAB39, CAB39L, CABCOCO1, CABIN1, CABLES1, CABP1,
CABP7, CABS1, CABYR, CACFD1, CACHD1, CACNA1B, CACNA1C, CACNA1C-AS1, CACNA1C-IT3, CACNA1D, CACNA1E, CACNA1G, CACNA1G-AS1, CACNA1H, CACNA1I, CACNA1S, CACNA2D2, CACNA2D3, CACNA2D3-AS1, CACNA2D4, CACNB1, CACNB2, CACNB3, CACNB4, CACNG2,
CACNG5, CACNG8, CACTIN, CACYBP, CAD, CADM1, CADM2, CADPS, CALB2, CALCA, CALCB, CALCOCO1, CALCOCO2, CALCR, CALCRL, CALD1, CALHM1, CALHM2, CALHM3, CALHM4, CALHM6, CALM1, CALM2, CALM3, CALML3,
CALML4, CALML6, CALR, CALU, CALY, CAMK1D, CAMK2A, CAMK2B, CAMK2D, CAMK2G, CAMK2N1, CAMK4, CAMKV, CAMLG, CAMP, CAMTA1, CAMTA2, CAND2, CANX, CAP1, CAP2, CAPG, CAPN11, CAPN13, CAPN14,
CAPN2, CAPN3, CAPN5, CAPN8, CAPN9, CAPNS1, CAPRIN2, CAPS, CAPS2, CAPSL, CAPZA1, CAPZA2, CAPZB, CARD10, CARD14, CARD18, CARD19, CARD9, CARHSP1, CARINH, CARM1, CARMIL1, CARMIL2, CARMIL3, CARNS1,
CARS1, CARTPT, CASC3, CASD1, CASK, CASP1, CASP12, CASP16P, CASP2, CASP3, CASP4, CASP7, CASP8, CASP8AP2, CASP9, CASQ1, CASR, CASS4, CAST, CASTOR1, CASZ1, CAT, CATSPER2, CATSPER2P1, CATSPERE,
CATSPERG, CATSPERZ, CAV1, CAV2, CAVIN4, CBARP, CBFA2T2, CBFA2T3, CBL, CBLB, CBLIF, CBLL1, CBLN1, CBLN2, CBLN4, CBR1, CBR3, CBX2, CBX3, CBX4, CBX6, CBX8, CBY1, CBY2, CC2D1A,
CC2D1B, CC2D2A, CC2D2B, CCAT1, CCDC102B, CCDC112, CCDC12, CCDC120, CCDC124, CCDC126, CCDC13, CCDC13-AS1, CCDC136, CCDC137, CCDC140, CCDC141, CCDC142, CCDC144BP, CCDC146, CCDC148, CCDC149, CCDC15, CCDC150, CCDC154, CCDC158,
CCDC159, CCDC160, CCDC162P, CCDC167, CCDC169, CCDC17, CCDC171, CCDC172, CCDC174, CCDC175, CCDC177, CCDC18, CCDC180, CCDC181, CCDC197, CCDC198, CCDC200, CCDC22, CCDC24, CCDC25, CCDC27, CCDC28A, CCDC28B, CCDC30, CCDC32,
CCDC33, CCDC34, CCDC40, CCDC42, CCDC43, CCDC47, CCDC50, CCDC51, CCDC57, CCDC60, CCDC68, CCDC69, CCDC70, CCDC71, CCDC73, CCDC82, CCDC83, CCDC85A, CCDC88A, CCDC88B, CCDC9, CCDC91, CCDC92, CCDC93, CCDC97,
CCDC9B, CCER1, CCHCR1, CCIN, CCK, CCKAR, CCL1, CCL11, CCL13, CCL14, CCL15-CCL14, CCL16, CCL2, CCL20, CCL21, CCL22, CCL25, CCL27, CCL3, CCL3L1, CCL3L3, CCL4, CCM2, CCM2L, CCN1,
CCNA1, CCNB1, CCNB1IP1, CCNB3, CCND2, CCND3, CCNE1, CCNE2, CCNF, CCNG1, CCNH, CCNI2, CCNJ, CCNJL, CCNL2, CCNO, CCNQ, CCNT2, CCNY, CCNYL1, CCR2, CCR3, CCR4, CCR6, CCR9,
CCSER2, CCT2, CCT3, CCT5, CCT7, CD101, CD109, CD151, CD19, CD1A, CD1B, CD1C, CD1D, CD1E, CD200R1, CD207, CD22, CD244, CD247, CD27, CD27-AS1, CD274, CD2BP2, CD300A, CD300C,
CD300LB, CD300LF, CD33, CD36, CD37, CD38, CD3D, CD3E, CD3G, CD4, CD40, CD40LG, CD44, CD46, CD48, CD5, CD52, CD53, CD58, CD5L, CD6, CD63, CD69, CD7, CD72,
CD74, CD79A, CD79B, CD81, CD82, CD83, CD84, CD86, CD8A, CD8B, CD9, CD96, CDA, CDAN1, CDC123, CDC20, CDC25B, CDC25C, CDC26, CDC27, CDC37L1, CDC40, CDC42, CDC42BPA, CDC42BPB,
CDC42BPG, CDC42EP1, CDC42EP3, CDC42EP4, CDC42SE2, CDC50B, CDC50CP, CDC6, CDC7, CDCA7, CDCA8, CDCP1, CDCP2, CDH11, CDH15, CDH16, CDH18, CDH19, CDH20, CDH22, CDH23, CDH24, CDH26, CDH4, CDH5,
CDH6, CDH7, CDH8, CDHR1, CDHR2, CDHR3, CDHR4, CDHR5, CDIN1, CDIPT, CDIPTOSP, CDK1, CDK10, CDK11A, CDK11B, CDK13, CDK14, CDK15, CDK16, CDK18, CDK2, CDK2AP1, CDK2AP2, CDK5, CDK5R2,
CDK5RAP1, CDK5RAP2, CDK6, CDK8, CDK9, CDKAL1, CDKL1, CDKL3, CDKL5, CDKN1A, CDKN2AIP, CDKN2B-AS1, CDKN2C, CDPF1, CDR2L, CDR3, CDRT4, CDRT7, CDS1, CDS2, CDV3, CDX1, CDX2, CDX4, CDYL,
CDYL2, CEACAM1, CEACAM16, CEACAM5, CEBPA, CEBPB, CEBPE, CEBPG, CEBPZ, CECR2, CECR3, CEL, CELA1, CELA2A, CELA2B, CELA3A, CELA3B, CELF2, CELF3, CELF4, CELF5, CELF6, CELP, CELSR1, CEMP1,
CENATAC, CEND1, CENPM, CENPO, CENPP, CENPQ, CENPT, CENPV, CENPW, CEP104, CEP112, CEP120, CEP126, CEP128, CEP15, CEP152, CEP164, CEP170, CEP170B, CEP170P1, CEP192, CEP250, CEP290, CEP295, CEP350,
CEP41, CEP55, CEP57, CEP63, CEP68, CEP70, CEP85L, CEP89, CEP95, CEP97, CEPT1, CERCAM, CERS2, CERS5, CERS6, CERT1, CES1P2, CES2, CES4A, CETN2, CETP, CFAP144P1, CFAP157, CFAP161, CFAP20DC,
CFAP298, CFAP410, CFAP52, CFAP54, CFAP65, CFAP73, CFAP91, CFAP92, CFAP95, CFAP96, CFAP97D1, CFB, CFC1B, CFD, CFDP1, CFI, CFL1, CFL1P1, CFLAR, CFP, CFTR, CGB7, CGN, CGNL1, CGREF1,
CGRRF1, CHAC1, CHAC2, CHAD, CHADL, CHAF1A, CHAT, CHCHD1, CHCHD10, CHCHD3, CHCHD4, CHCHD6, CHCHD7, CHCT1, CHD1L, CHD2, CHD3, CHD4, CHD6, CHD7, CHD8, CHD9, CHDH, CHGA, CHGB,
CHI3L1, CHIAP2, CHID1, CHIT1, CHKA, CHKB, CHKB-DT, CHL1, CHML, CHMP1B, CHMP2B, CHMP4B, CHMP7, CHN1, CHN2, CHODL, CHP1, CHP2, CHPF, CHRD, CHRDL1, CHRDL2, CHRM1, CHRM2, CHRM4,
CHRM5, CHRNA1, CHRNA10, CHRNA5, CHRNA7, CHRNB1, CHRNB2, CHRNB4, CHRND, CHRNE, CHST1, CHST11, CHST13, CHST14, CHST15, CHST3, CHST4, CHST7, CHST8, CHSY1, CHSY3, CHTF18, CHURC1, CHURC1-FNTB, CIAO1,
CIAO2B, CIAO3, CIAPIN1, CIB1, CIB2, CIB3, CIB4, CIC, CIDEA, CILP, CIMAP1C, CIMAP1D, CIMAP2, CIMIP1, CIMIP2A, CIMIP2C, CIMIP4, CIMIP5, CIMIP6, CIP2A, CIROZ, CISD1, CISD3, CISH, CITED1,
CITED4, CIZ1, CKB, CKLF, CKLF-CMTM1, CKM, CKMT1A, CKMT1B, CKMT2, CKS1B, CKS2, CLASP1, CLASP2, CLBA1, CLCA1, CLCA2, CLCA4, CLCC1, CLCF1, CLCN1, CLCN2, CLCN3, CLCNKA, CLCNKB, CLDN10,
CLDN10-AS1, CLDN11, CLDN12, CLDN14, CLDN15, CLDN17, CLDN18, CLDN19, CLDN2, CLDN20, CLDN23, CLDN24, CLDN3, CLDN4, CLDN5, CLDN7, CLDN8, CLDN9, CLDND1, CLDND2, CLEC11A, CLEC16A, CLEC18A, CLEC18B, CLEC18C,
CLEC19A, CLEC1B, CLEC3A, CLEC4G, CLEC6A, CLGN, CLHC1, CLIC1, CLIC3, CLIP1, CLIP2, CLIP4, CLK2, CLK3, CLMN, CLN5, CLN6, CLNK, CLPB, CLPP, CLPS, CLPSL1, CLPSL2, CLPTM1, CLPX,
CLRN2, CLSTN3, CLTC, CLTCL1, CLTRN, CLU, CLUL1, CLVS1, CLXN, CLYBL, CMA1, CMAHP, CMAS, CMIP, CMSS1, CMTM1, CMTM2, CMTM3, CMTM5, CMTM8, CMYA5, CNBD1, CNBD2, CNDP1, CNDP2,
CNGA2, CNGA3, CNGA4, CNGB3, CNIH2, CNIH3, CNIH4, CNKSR1, CNKSR2, CNKSR3, CNMD, CNN1, CNNM1, CNNM4, CNOT1, CNOT10, CNOT11, CNOT12, CNOT2, CNOT3, CNOT6, CNOT6L, CNOT7, CNOT8, CNP,
CNPPD1, CNPY1, CNPY2, CNPY3, CNR1, CNR2, CNRIP1, CNST, CNTF, CNTFR, CNTN1, CNTN2, CNTN4, CNTN4-AS2, CNTN5, CNTNAP1, CNTNAP2, CNTNAP4, CNTNAP5, CNTRL, CNTROB, COA1, COA3, COA6, COBL,
COCH, COG2, COG3, COG4, COG5, COG8, COL11A2, COL13A1, COL14A1, COL15A1, COL16A1, COL17A1, COL18A1, COL18A1-AS2, COL19A1, COL1A2, COL20A1, COL21A1, COL22A1, COL23A1, COL25A1, COL27A1, COL28A1, COL3A1, COL4A2-AS1,
COL4A3, COL4A5, COL5A1, COL6A1, COL6A3, COL6A4P1, COL6A6, COL7A1, COL8A2, COL9A1, COL9A2, COL9A3, COLEC10, COLEC11, COLEC12, COLQ, COMMD1, COMMD10, COMMD2, COMMD3, COMMD3-BMI1, COMMD7, COMMD9, COMP, COMT,
COMTD1, COPA, COPB2, COPG1, COPG2, COPRS, COPS6, COPS7B, COPS9, COPZ2, COQ10B, COQ5, COQ8A, COQ8B, COQ9, CORIN, CORO1A, CORO1B, CORO1C, CORO2A, CORO2B, CORO7, CORT, COTL1, COX10,
COX11, COX14, COX17, COX18, COX4I1, COX5B, COX6B2, COX7A1, COX7A2, COX7A2L, COX7B, COX8A, CP, CPA1, CPA2, CPA3, CPA4, CPA6, CPB1, CPB2-AS1, CPD, CPEB2, CPEB3, CPEB4, CPED1,
CPLANE1, CPLANE2, CPLX1, CPLX3, CPLX4, CPN1, CPN2, CPNE1, CPNE2, CPNE3, CPNE4, CPNE5, CPNE6, CPNE9, CPOX, CPS1, CPSF1, CPSF2, CPSF3, CPSF7, CPT1C, CPT2, CPZ, CRABP2, CRACD,
CRADD, CRAMP1, CRAT, CRB1, CRB2, CRBN, CRCT1, CREB3L1, CREB3L4, CREB5, CREBL2, CREBRF, CRELD2, CREM, CRH, CRHBP, CRHR1, CRHR2, CRIP2, CRIP3, CRIPT, CRIPTO, CRISPLD1, CRKL, CRLS1,
CRMP1, CRNKL1, CROCC, CRP, CRTAC1, CRTC1, CRTC2, CRX, CRY1, CRY2, CRYAA, CRYBA2, CRYBA4, CRYBB1, CRYBB2, CRYBB3, CRYBG1, CRYBG2, CRYBG3, CRYGB, CRYGN, CRYGS, CRYL1, CSAD, CSDE1,
CSF1, CSF1R, CSF2, CSF2RB, CSF3R, CSGALNACT2, CSK, CSKMT, CSMD2, CSN1S1, CSN1S2BP, CSN3, CSNK1D, CSNK1E, CSNK1G1, CSNK1G2, CSNK1G3, CSNK2A2, CSPG5, CSRNP1, CSRNP2, CSRNP3, CSRP1, CSRP3, CST3,
CST4, CST5, CST6, CST7, CST8, CST9, CSTA, CSTF3, CSTL1, CSTPP1, CT62, CTAG2, CTBP1, CTCF, CTCFL, CTDP1, CTDSP1, CTDSP2, CTDSPL, CTF1, CTHRC1, CTIF, CTLA4, CTNNA1, CTNNA2,
CTNNB1, CTNNBIP1, CTNNBL1, CTNND1, CTPS1, CTRB2, CTRC, CTSA, CTSB, CTSC, CTSE, CTSF, CTSG, CTSH, CTSK, CTSW, CTSZ, CTTN, CTTNBP2NL, CTXN2, CTXN3, CUBN, CUEDC1, CUEDC2, CUL1,
CUL2, CUL4A, CUL5, CUL7, CUL9, CUTC, CUX1, CUX2, CUZD1, CWC15, CWC22, CWC25, CWF19L2, CWH43, CX3CL1, CX3CR1, CXADR, CXCL1, CXCL11, CXCL12, CXCL14, CXCL16, CXCL9, CXCR1, CXCR2,
CXCR3, CXCR5, CXCR6, CXorf38, CXorf49B, CXorf65, CYB561D1, CYB561D2, CYB5D2, CYB5R1, CYB5R4, CYB5R5, CYBA, CYBB, CYBC1, CYFIP1, CYFIP2, CYGB, CYLD, CYMP, CYP11A1, CYP17A1, CYP19A1, CYP1A1, CYP1B1-AS1,
CYP20A1, CYP21A2, CYP26A1, CYP26C1, CYP27B1, CYP27C1, CYP2A6, CYP2B6, CYP2D6, CYP2E1, CYP2J2, CYP2R1, CYP2S1, CYP2W1, CYP3A4, CYP4A11, CYP4B1, CYP4F12, CYP4F2, CYP4F22, CYP4F3, CYP4V2, CYP4X1, CYP7B1, CYP8B1,
CYREN, CYSLTR1, CYSLTR2, CYSTM1, CYTH2, CYTH3, CYTH4, CYTIP, CYTOR, CYYR1, CZIB, DAAM1, DAAM2, DAB1, DAB2IP, DACH2, DACT1, DACT2, DACT3-AS1, DAD1, DAG1, DAGLA, DALRD3, DAO, DAOA,
DAPK1, DAPK2, DAPL1, DAPP1, DARS1, DARS2, DAW1, DAZ3, DAZ4, DAZAP2, DBH, DBI, DBNL, DCAF10, DCAF11, DCAF12, DCAF13, DCAF15, DCAF4, DCAF5, DCAF6, DCAF7, DCAF8, DCAKD, DCBLD1,
DCC, DCD, DCDC1, DCDC2, DCDC2B, DCHS2, DCK, DCLK1, DCLK2, DCLRE1B, DCP1B, DCST1, DCSTAMP, DCT, DCTD, DCTN1, DCTN2, DCTN3, DCTN4, DCTN6, DCUN1D4, DDA1, DDB1, DDB2, DDC,
DDHD1, DDHD2, DDI2, DDIT4, DDN, DDOST, DDR1, DDR2, DDRGK1, DDT, DDTL, DDX11, DDX12P, DDX17, DDX19A, DDX19B, DDX20, DDX21, DDX24, DDX25, DDX31, DDX39A, DDX39B, DDX3X, DDX41,
DDX42, DDX49, DDX5, DDX55, DDX56, DDX59, DECR2, DEDD, DEF6, DEF8, DEFB104B, DEFB112, DEFB113, DEFB116, DEFB119, DEFB121, DEFB123, DEFB126, DEFB127, DEFB129, DEFB130A, DEFB132, DEFB133, DEFB134, DEFB135,
DEFB136, DEGS1, DEGS2, DELEC1, DENND10P1, DENND1A, DENND1B, DENND1C, DENND2A, DENND2B, DENND2D, DENND3, DENND4B, DENND4C, DENND5A, DENND5B, DENND6B, DENR, DEPDC5, DEPP1, DERA, DERL1, DERL2, DES, DESI2,
DET1, DEUP1, DEXI, DGAT1, DGAT2, DGAT2L6, DGCR2, DGCR6, DGCR8, DGKA, DGKB, DGKD, DGKE, DGKQ, DGKZ, DGLUCY, DGUOK, DHDDS, DHFR2, DHH, DHRS1, DHRS11, DHRS12, DHRS13, DHRS2,
DHRS3, DHRS4, DHRS4L1, DHRS4L2, DHRS7C, DHRS9, DHX29, DHX30, DHX32, DHX34, DHX38, DHX57, DHX58, DHX8, DIAPH1, DIAPH2, DIAPH3, DIAPH3-AS1, DIAPH3-AS2, DICER1, DIDO1, DIMT1, DIO1, DIO3OS, DIP2A,
DIP2A-IT1, DIP2B, DIP2C, DIPK1C, DIPK2A, DIRC1, DIRC3, DIS3L, DIS3L2, DISC1, DISP2, DISP3, DIXDC1, DKK2, DKK4, DKKL1, DLC1, DLD, DLEC1, DLEU1, DLEU2, DLEU7, DLEU7-AS1, DLG1, DLG2,
DLG3, DLG4, DLG5, DLGAP1, DLGAP1-AS1, DLGAP1-AS3, DLGAP1-AS4, DLGAP1-AS5, DLGAP2, DLGAP3, DLGAP4, DLK1, DLK2, DLL1, DLL4, DLX1, DLX2, DLX4, DLX5, DLX6-AS1, DMAC2, DMAP1, DMBT1, DMBX1, DMC1,
DMD, DMGDH, DMKN, DMRT1, DMRT3, DMRTA2, DMRTC1, DMRTC2, DMTF1, DMTN, DMWD, DMXL1, DNA2, DNAAF11, DNAAF19, DNAAF3, DNAAF4-CCPG1, DNAAF5, DNAAF9, DNAH1, DNAH10, DNAH14, DNAH17, DNAH17-AS1, DNAH2,
DNAH3, DNAH8, DNAH9, DNAI1, DNAI2, DNAI7, DNAJA1P5, DNAJA3, DNAJA4, DNAJB2, DNAJB5, DNAJB6, DNAJB8, DNAJB9, DNAJC1, DNAJC10, DNAJC11, DNAJC13, DNAJC14, DNAJC15, DNAJC16, DNAJC17, DNAJC22, DNAJC27-AS1, DNAJC3,
DNAJC30, DNAJC5, DNAJC5B, DNAJC6, DNAJC7, DNAJC9, DNAL4, DNASE1, DNASE1L3, DNASE2B, DNER, DNHD1, DNM1, DNM1P35, DNM2, DNM3, DNM3OS, DNMBP-AS1, DNMT1, DNMT3A, DNMT3B, DNMT3L, DNPEP, DNTT, DNTTIP1,
DOC2B, DOC2GP, DOCK1, DOCK10, DOCK2, DOCK5, DOCK6, DOCK7, DOCK8, DOCK8-AS1, DOCK9, DOK1, DOK2, DOK3, DOK6, DOK7, DONSON, DOP1A, DORIP1, DOT1L, DPCD, DPEP1, DPEP2, DPEP3, DPF2,
DPF3, DPH1, DPH6-DT, DPM3, DPP10, DPP3, DPP4, DPP6, DPP7, DPP8, DPPA2P3, DPPA3, DPT, DPY19L1P2, DPY19L3, DPY19L4, DPYD, DPYS, DPYSL2, DPYSL4, DR1, DRAM1, DRAM2, DRAP1, DRAXIN,
DRC11, DRC2, DRC4, DRC5, DRC7, DRC9, DRD1, DRG1, DRG2, DRGX, DROSHA, DRP2, DSC2, DSCAM, DSCAML1, DSCC1, DSCR10, DSCR9, DSE, DSEL, DSG1, DSG2, DSG3, DSG4, DSP,
DST, DSTN, DSTYK, DTD1, DTHD1, DTL, DTNA, DTNB, DTNBP1, DTX2, DTX3, DTX3L, DTX4, DUOX1, DUOX2, DUOXA2, DUS1L, DUS3L, DUSP1, DUSP12, DUSP13B, DUSP14, DUSP15, DUSP16, DUSP18,
DUSP19, DUSP2, DUSP22, DUSP23, DUSP29, DUSP3, DUSP5, DUSP6, DUSP7, DUSP9, DUT, DVL1, DVL2, DVL3, DYDC1, DYM, DYNC1H1, DYNC1I2, DYNC1LI2, DYNLL1, DYNLL2, DYNLRB1, DYNLRB2, DYNLT2B, DYNLT3,
DYNLT5, DYRK1B, DYRK3, DYRK4, DYSF, DZANK1, DZIP1L, DZIP3, E2F2, E2F3, E2F4, E2F5, E2F8, EAF2, EBAG9, EBF1, EBF2, EBF3, EBF4, EBI3, EBNA1BP2, ECE1, ECE2, ECEL1, ECH1,
ECHDC2, ECHDC3, ECM1, ECM2, ECRG4, ECT2, ECT2L, EDA2R, EDARADD, EDC3, EDC4, EDEM1, EDEM3, EDF1, EDIL3, EDN1, EDN2, EDN3, EDNRA, EDNRB, EEA1, EED, EEF1AKMT2, EEF1D, EEF1DP3

Gene set: ETS2
v-ets avian erythroblastosis virus E26 oncogene homolog 2. This gene encodes a transcription factor which regulates genes involved in development and apoptosis. The encoded protein is also a protooncogene and shown to be involved in regulation of telomerase. A pseudogene of this gene is located on the X chromosome. Alternative splicing results in multiple transcript variants. [provided by RefSeq, Jan 2012] (NCBI Entrez Gene Database, 2114)
